Organism: Mus musculus
Source: miEAA, miRTarBase mature

microRNAs (19):
mmu-miR-129-5p, mmu-miR-17-5p, mmu-miR-181a-5p, mmu-miR-23b-3p, mmu-miR-290a-5p, mmu-miR-292a-5p, mmu-miR-297a-5p, mmu-miR-30e-5p, mmu-miR-33-5p, mmu-miR-34b-5p, mmu-miR-425-5p, mmu-miR-450b-5p, mmu-miR-452-3p, mmu-miR-539-5p, mmu-miR-541-5p, mmu-miR-669g, mmu-miR-706, mmu-miR-743a-3p, mmu-miR-743b-3p

microRNA set: Celf2
